Set: axonal growth cone
Species: Homo sapiens
Database: Harmonizome dataset GO Cellular Component Annotations 2025
Description: The migrating motile tip of a growing nerve cell axon. (Gene Ontology, GO_0044295)
Link: http://amigo.geneontology.org/amigo/term/GO:0044295
Set type: cellular component
Association: gene-cellular component associations from curated gene annotations
Measurement: association by literature curation

Genes (17):
OLFM1 FKBP4 HSP90AA1 KIF5C GPM6A COBL L1CAM FLRT3 CLASP2 RTN4R NRXN1 C9orf72 SHTN1 HSP90AB1 KIF21A TAOK2 MYO9A
